# antibacterial innate immune response

Organism: Mus musculus
Source: Gene Ontology annotations
Aspect: biological process
Evidence codes: IBA biological aspect of ancestor; IDA direct assay; IEA electronic annotation; IGI genetic interaction; IMP mutant phenotype; ISO sequence orthology; ISS sequence or structural similarity

An defense response against a bacteria mediated through an innate immune response. An innate immune response is mediated by germline encoded components that directly recognize components of potential pathogens.

Genes annotated directly (14):
- Camp (cathelicidin antimicrobial peptide): acts upstream of or within, IMP PMID:16177355; ISO
- Cxcl5 (C-X-C motif chemokine ligand 5): involved in, IDA PMID:20643340
- Defb42 (defensin beta 42): involved in, IBA; IEA; ISO
- Epx (eosinophil peroxidase): involved in, IDA PMID:18694936; IEA; ISO
- Il33 (interleukin 33): involved in, IDA (occurs in bone marrow macrophage) PMID:26936882; IBA
- Marchf2 (membrane associated ring-CH-type finger 2): involved in, IMP PMID:32935379
- Mbl1 (mannose-binding lectin (protein A) 1): acts upstream of or within, IGI with Mbl2 PMID:15148336 | involved in, IEA
- Mbl2 (mannose-binding lectin (protein C) 2): acts upstream of or within, IGI with Mbl1 PMID:15148336 | involved in, IEA
- Mpeg1 (macrophage expressed gene 1): involved in, IMP PMID:26402460
- Muc19 (mucin 19): acts upstream of or within, IMP PMID:25512380
- Nod2 (nucleotide-binding oligomerization domain containing 2): acts upstream of or within, ISO | involved in, ISO
- Rasgrp4 (RAS guanyl releasing protein 4): involved in, IMP PMID:26982501
- Tfeb (transcription factor EB): involved in, ISS; IEA; ISO
- Umod (uromodulin): involved in, ISS; IEA; ISO

Genes annotated directly: acts upstream of or within, ISO (7):
- Igtp (interferon gamma induced GTPase)
- Irgm1 (immunity-related GTPase family M member 1)
- Irgm2 (immunity-related GTPase family M member 2)
- Mcoln1 (mucolipin 1)
- Mtor (mechanistic target of rapamycin kinase)
- Ppp3cb (protein phosphatase 3, catalytic subunit, beta isoform)
- Ywhaz (tyrosine 3-monooxygenase/tryptophan 5-monooxygenase activation protein, zeta polypeptide)

Genes annotated directly: involved in, IEA; ISO (4):
Nfkb1, Romo1, Sting1, Tlr6

Genes annotated directly: involved in, ISO (6):
Apol10a, Apol11a, Apol9b, Ltf, Slc15a2, Tlr2

Shown not to apply (1):
- Mpeg1 : involved in, IMP PMID:35471730

Identifier: GO:0140367
Parent terms: is a defense response to bacterium; is a innate immune response
